# Postoperative Nausea

Organism: Homo sapiens
Source: DisGeNET, all sources
Class: Sign or Symptom

Score below 0.1, mostly text-mined (7):
- CYP3A4 (cytochrome P450 family 3 subfamily A member 4)
- HTR3A (5-hydroxytryptamine receptor 3A)
- OPRM1 (opioid receptor mu 1)
- ABCB1 (ATP binding cassette subfamily B member 1)
- POR (cytochrome p450 oxidoreductase)
- FLVCR1 (FLVCR choline and heme transporter 1)
- LINC01194 (long independently transcribed non-coding RNA 1194)

UMLS: C0520904
